Pneumonia
Homo sapiens, Harmonizome dataset DISEASES Text-mining Gene-Disease Association Evidence Scores 2025

A lung disease that involves lung parenchyma or alveolar inflammation and abnormal alveolar filling with fluid (consolidation and exudation). It results from a variety of causes including infection with bacteria, viruses, fungi or parasites, and chemical or physical injury to the lungs. It is accompanied by fever, chills, cough, and difficulty in breathing. (Experimental Factor Ontology, EFO_0003106)

Set type: disease
Association: gene-disease associations from automated text-mining of biomedical literature
Measurement: association by text-mining

Genes (2663):
CRP, ACE2, IL6, CD4, TNF, IL1B, IFNG, ALB, IL10, CD8A, CXCL8, TMPRSS2, GPT, ACE, CSF3, CCL2, CXCL10, IL17A, IL1A, IL2, F3, IL4, TLR4, F2, CSF2,
CCL3, IFNB1, IFNA1, ATP12A, ATP4A, SFTPD, TLR2, MPO, CKM, CKMT2, IL18, CKMT1B, CKB, IL7, TGFB1, FURIN, IL5, REN, NPPB, IL13, TLR3, MUC1, AGT, ERVW-1, CD19,
FCGR3B, FCGR3A, MYD88, IFIH1, CCL5, ERVFRD-1, ERV3-1, UBAC1, INS, TLR7, ELANE, CXCL1, SFTPC, PTPRC, CCL4, ITGAM, GPT2, CD274, ICAM1, NFKB1, DPP4, MUC5B, PPP1CA, CASP1, IFNA2,
IRF3, CAMP, PRTN3, NLRP3, STAT1, STAT3, LTF, SH2D3A, IFNAR1, VWF, TLR9, PIK3C2A, IL22, IRF7, SFTPA2, CXCL9, ITGAX, NCAM1, TNNI3, PXDN, PXDNL, PLAT, C3, CYP3A4, IL33,
GAPDH, AKT1, CD38, CTSL, FN1, MYOM2, NLRC4, EGFR, IL15, MTOR, CD34, SFTPA1, TREM1, JAK1, MB, BSG, IL9, VIM, HP, SERPINE1, FOXP3, PIK3CD, ACTB, CTLA4, BTK,
PLG, THBD, HMGB1, PDCD1, CD68, CD40LG, AVP, JUN, CXCL2, CTRL, PIK3CG, CD86, AGTR1, PIK3CA, LCN2, SH2D3C, MMP9, MAVS, AGTR2, SELP, TLR5, CCL11, PIK3CB, IFNA17, KCNIP1,
VCAM1, PRF1, IL1R1, CD80, FCGR1A, ISG15, CD28, MX1, CASP3, TLR8, CFTR, JAK2, SFTPB, SCGB1A1, CCR5, NFKBIA, CD27, MBL2, SERPINA1, IFNA4, TP53, IL6R, CWC15, CD40, BCL2,
CD69, CXCR3, PTGS2, SELL, KNG1, FCGR2A, CD163, CYBB, ALK, IFNA5, TLR1, IFNA8, CCR2, IFNA13, IFNA6, IFNA21, AGER, IFNA10, IFNA7, IFNA14, IFNA16, IL2RA, ADAM17, GZMB, STAT2,
AAK1, IFITM3, IL1RN, ITGB2, PTAFR, SELE, FGF7, TNFRSF1A, CCR7, TYK2, ANPEP, NOD2, HABP2, CCL7, TTR, CEACAM5, TRIM21, CD248, IFNL1, CXCR2, TBK1, MUC5AC, HMOX1, CTSS, POMC,
C5AR1, CLEC7A, CTSG, CCL20, ASZ1, PPIG, HSPD1, IL3, HIF1A, CXCR4, ADA, DEFB4A, CD5, IFNAR2, ABCA3, CXCL5, IRF9, SERPINC1, ADM, EPO, TRAF6, MRC1, ANGPT2, CD209, PECAM1,
CD44, PF4, CXCL11, IRAK1, CTSB, CLEC4M, GSDMD, TNFSF13B, IDO1, TLR6, SDC1, IL7R, KIT, EGF, HLA-A, GAN, LY96, OAS1, MME, CCRL2, CCR6, B2M, ELN, DOCK8, PPP6R3,
SAA1, FASLG, CSF1, IFIT1, LTA, PRSS57, SRC, EDN1, ITGAE, MAPK3, SAA2, ADAMTS13, GNLY, HAMP, VAPA, CXCL12, EIF2AK2, LOC102723407, FCGR2B, LAMP1, CCL17, IL17F, PPARG, NR3C2, DNAH8,
MASP2, RAG1, DHX58, NKX2-1, IFNL2, SIGLEC1, HLA-DRB1, CGAS, NRP1, IRAK4, TFPI, ARG1, LEP, DHRS2, HLA-B, IL17RA, AIM2, FOXJ1, TAC1, JAK3, PIK3C3, TOLLIP, TBX21, CD1D, HAVCR2,
TBL1X, MMP8, PIGR, GUK1, HGF, CR2, IGF1, SYK, NOD1, CCL18, ENO2, TJP1, TNFRSF8, PTX3, ITIH4, MMP7, AZU1, ERBB2, CD33, EDNRA, NOS2, CASP8, KLRC1, FUT4, TRAF3,
LGALS3, LBP, CD79A, TSLP, PADI4, CD1C, ENG, APOE, CYCS, S100A12, FLT3, OCLN, FGF10, IRF1, TIRAP, TIMP1, NFE2L2, FGF2, NT5E, RELA, BCR, ANXA5, HMGCR, RSAD2, CDH1,
CXCL13, IFNLR1, SOCS3, ANGPT1, GCG, B3GAT1, CXCR1, APP, RAG2, FCN1, CD36, NUCB1, CST3, GPX3, NCF1, ADAM10, CYP2C19, CCL8, SETBP1, LAG3, RTEL1, CTNNB1, SCARB1, PPP3CA, CHI3L1,
THY1, MAS1L, IFNGR1, CDH5, ICOS, CEACAM8, KRAS, IKBKG, FGF4, CYP1A2, UNC93B1, C4A, DEFB103A, F7, PTH, CYP2D6, PI3, CD63, OAS2, NPPA, FGF16, CD52, FGF6, ITGA2B, STAT6,
C11orf65, FGF9, FGF3, IFNL3, GPX2, DEFB4B, FGF17, SLPI, CD276, FGF22, SOCS1, NR4A1, FGF20, NELFCD, FGF18, TERT, FGF5, IL4R, BPI, FGF8, IDO2, FOS, CCL22, ORM1, PDPN,
CD2, NR3C1, SPP1, RNASE3, CCR1, ABL1, NOS3, BAX, STAT5B, GPX5, GPX6, GPX8, SCARB2, GPX7, MYH14, SIRT1, CTRB1, KRT5, RAD51, MYC, IL11, BCHE, SELPLG, REL, CCN2,
CX3CR1, PARN, CTRB2, HSP90AA1, RNASEL, TNNT2, MMP2, CTTNBP2, IL16, CXCR5, IFNE, CD55, CD46, AFP, ORM2, BRAF, EDNRB, CYP2C9, SERPING1, DPP9, ITGAL, ROS1, PDCD1LG2, IL3RA, OAS3,
KRT7, H3C12, CARD9, CBS, CHIT1, CD1B, ITK, HSP90AB1, H3C13, H3-4, SST, IRAK3, CXCR6, IL10RB, MLKL, RHOA, PLAU, TMPRSS4, H3-5, MMP12, CX3CL1, IKBKB, IFIT2, FAS, CFP,
SLC6A20, AREG, H3-3B, HSPA5, CAV1, THPO, TICAM1, CD7, FPR2, HSPA4, MAPK8, PLK4, CD22, KRT18, TFRC, G6PD, RIPK1, SLC6A19, PRSS2, CCR3, SMAD3, ACKR2, CD1A, KLRK1, TMPRSS11D,
IFNK, BCL6, CD81, ADIPOQ, STAT5A, HDAC9, BCL2L1, TNFRSF13B, ATM, GATA3, CCR9, P2RY12, IFIT3, DHFR, PDE4A, OPRD1, RIPK3, SPECC1, TNFSF10, PDGFRA, MMP1, CCK, TRIM33, MMP3, GAK,
CLEC4E, CD1E, IFITM1, POSTN, VTN, BST2, NCF2, CHUK, MAPK14, PTMA, ITGB3, F10, FUT2, CD47, MX2, CD9, PF4V1, PYCARD, LZTFL1, GUCY2D, SIRPA, HLA-C, CCL19, S100A9, DNASE1,
SMAD2, MIF, NCR1, ICAM3, C1S, TMEM11, F8, IL33R, DEFB1, FCGRT, ESR1, IL12RB1, IL2RG, SERPINF2, GLS2, KDR, NLRP1, BECN1, ITGA4, KRT19, PTEN, H6PD, LRBA, NAPSA, PPP1CB,
DHFR2, CASP9, A2M, ADRB2, OXT, APOH, TNFRSF1B, C4B, CD83, APOA1, COL1A1, SYP, SPN, PPBP, BDNF, ZAP70, THBS1, AIF1, SLC11A1, AQP5, AXL, SLAMF1, TPI1, OXA1L, NPM1,
CP, AHR, CLTRN, ENTPD1, AOC3, F2R, KLRD1, S100B, PLA2G2A, MORC3, HRH2, FCN2, TNFRSF9, CD59, DNTT, TGFA, CCL24, IKBKE, CD24, PDGFRB, NKRF, SNCA, FBL, TRPV1, ACHE,
KEAP1, MAPK1, CXCL16, CDHR3, GZMA, C5, CDC42, IL5RA, CLEC6A, GATA2, MDH2, RETNLB, TEK, CYBA, CHIA, CPN1, MAPT, KLRB1, DUSP1, SNRNP70, IFI27, MAF, BPIFA1, XDH, VDAC1,
SPI1, ANXA1, GP2, CD74, C1R, IFI44L, CISH, TNFSF11, EPRS1, TXN, NCF4, ADCY10, DUOX1, HPRT1, CDKN2A, ITGB1, CD3E, CRH, IRF4, CALM3, RET, IRF5, FPR1, RNASE2, GC,
PROCR, CFB, PTGS1, SERPINH1, GP1BA, CLPP, MASP1, OPRM1, FLT1, EXOSC10, GSK3B, LOX, TRIM25, TTN, PIM2, CD200, CSF1R, CCND1, NOX4, SLC5A2, ACR, CLDN5, EPCAM, AIRE, IFI6,
FAM13A, FAM3B, CEL, NFKB2, TYRP1, CD79B, IL1R2, MARCO, CCL26, PAX5, TG, MCL1, PGLYRP1, HAVCR1, PLA2G10, ESM1, KLRG1, CR1, CFH, PCSK5, CALML5, NGF, TNFRSF4, RETN, CCL21,
LTB4R, CXCL3, ACOD1, CALML3, OASL, CLDN1, PPIA, PLCG2, TNFAIP6, IFNGR2, CREB1, CHGA, CALML4, CD177, CALML6, ATG5, CSF3R, ARSD, CALR, WAS, RELB, ALDH7A1, MAOB, CAGE1, GSR,
FYCO1, LEAP2, LIF, LCK, HLA-DQB1, MOG, HSPE1, SMPD1, CREM, IL10RA, ASPG, ARG2, TNFAIP3, CLDN7, IL24, PDE5A, CXCL6, SERPINA3, DKC1, CYP27B1, IFITM2, PGM3, FLT3LG, OSM, GYPC,
LYN, STAT4, H2BC21, GFAP, PRL, GLB1, FGF13, XIAP, ALPI, DUOX2, EPX, OSTF1, CMA1, CCL13, PTPN11, ARRB2, FIP1L1, EIF2AK3, CEACAM1, SERPINB1, RIPK2, RAB5A, TPO, MEFV, ALPL,
ACKR1, FCN3, KCNH2, LGALS9, RUNX1, PRKACA, TIGIT, HDAC2, CSF2RA, PRKACB, IL37, CTSC, TLR10, KRT20, HPX, PTGER4, KITLG, TNFRSF13C, F11R, CTSD, GYPA, IL18R1, KLK3, PRKACG, C3AR1,
SOD1, SCIN, CDH17, IL6ST, CD207, GP5, NEFL, CALCR, ERCC6, ATP11A, HSH2D, SLCO6A1, MPL, GAST, TIMP2, MAOA, CDK2AP1, SH2D1A, APOB, TINF2, XCR1, XPO1, COL3A1, APCS, GOLPH3,
GSN, HLA-DQA1, PARP1, SAA4, GRP, IRF8, ALOX5, ENO1, HBD, EPHX2, REG3G, S100A8, IDH1, VAPB, ALPP, CPB2, ASXL1, NTRK1, CCL27, MAS1, TMEM154, LDHC, ESX1, ALPG, TCF3,
NRAS, SLC2A1, TNFRSF10A, RAC2, ENDOU, IL23A, SDCBP, TGFB2, ISG20, MERTK, APOL1, FFAR2, GHRL, NOTCH1, COL1A2, IFI44, F9, PPARA, AMY1B, ARRB1, GDF15, FADD, POTEF, MMEL1, MLN,
AICDA, CYP2B6, AR, TARS1, ABCB1, GP6, JCHAIN, TXNDC9, CANX, IL17C, C5AR2, CYP2C8, SOD3, GBP5, CCL1, ENPEP, DUSP5, UNC13D, KLRC2, DEFA1B, GBP1, FCER1G, CD247, MBP, IDH2,
TREM2, PGF, ACTA1, IL26, MSRB1, MUSK, STING1, GOT2, BCL2L11, TANK, FCAR, NLRP6, CYP1A1, IL18BP, MUC2, PTGDR2, TET2, PLAUR, NPC1, NAIP, NEU1, WT1, SLAMF7, CARD11, CIITA,
CYP2E1, EEA1, S1PR1, GZMK, IFI16, LTA4H, SMN1, SERPIND1, KLKB1, NQO1, MAP2K1, IL19, GALE, RASD2, HTRA1, RO60, GABBR1, NRL, SPHK1, BLNK, GLP1R, MGAM, RORC, IL31, PSEN2,
TNFSF4, ATG16L1, AMBP, CDR2, CHD7, USP18, FABP2, MALT1, CLPB, TMPRSS11A, PDE6B, ATG7, CTSH, BDKRB1, HLA-DQA2, IREB2, PPARGC1A, PLA2G4A, TARDBP, HLA-DRA, ANXA2, DNAH5, TSG101, CALCA, CRX,
TRPV4, SELENOK, SSB, GUSB, IL21R, CD200R1, IL32, IL17RC, PANX1, DCLRE1C, SQSTM1, MAP1LC3B, CCL25, HSPB3, UGT1A6, MAPK13, SAA2-SAA4, AMY2B, MET, GTPBP1, IGLL1, XBP1, F11, TOMM70, PRNP,
HBB, UGT1A4, AMY2A, CD70, TRAT1, EML4, LAP3, GPR135, CADM1, IL22RA1, PCSK7, BTNL2, FOXO1, AARS1, PKM, ZNF341, DPEP1, TNFRSF25, SI, CCL23, UCHL1, ETFA, TNFRSF17, CNDP2, MSR1,
RPS6KB1, IKZF1, GLS, EEF1A1, SMAD7, ERN1, SCNN1B, CD3D, FGFR1, TNFRSF14, NCR3, PIK3R1, VIP, SDHA, SMN2, CXCL17, IL25, CYP27A1, HLA-E, SPHK2, EID1, LYZ, MSRA, TSPO, DEFA3,
DHODH, UGT1A1, CLCA1, ALOX15, UGT1A8, EGR1, ABCG2, PAEP, UGT1A7, CD6, PCNA, PCSK9, CDK4, LY6E, GJA1, UGT1A10, DSG1, BCL10, MS4A1, LDLR, OGA, P2RX7, MINK1, FGA, HBEGF,
EP300, TBP, DICER1, CLDN4, TYROBP, LDHAL6B, STIM1, HLA-G, IL13RA1, APLN, FGB, CSF2RB, ANXA8, NLRP12, STX2, TGFBR1, IMPDH2, DNMT3A, OSCAR, XCL1, CLPX, MAPK12, MPPE1, NPC2, TGM2,
PRKCA, IGF1R, PLA2G2D, MAPK11, PDGFB, ARF1, PIKFYVE, CASP4, VCAN, INSR, LGI1, SOD2, KRT8, FOXO3, SLC25A18, VEGFD, VAV1, DNMT1, GSDMA, ULK1, ICAM2, MYBPH, TGFBR2, MMUT, COL18A1,
CNTNAP2, RAB11A, DYNC1I2, PGR, IL36R, CALB2, RABIF, HAS2, CEBPB, PLP2, SULT1A3, CLU, WDR7, BIRC3, NOX1, IL38, SULT1A4, CASP7, ADK, PPT1, IL23R, GAD2, TMC6, OCA2, GRPEL1,
PSMD5, H2AC20, SAMHD1, MRS2, H2AC18, CEBPA, IGFBP3, NCR2, IRAK2, ITGA2, CLEC1B, DNAH11, STX11, TMEM37, S100A4, ACO1, OLR1, CYLD, HARS1, KLK15, ATF6, CLEC4C, LOC102723996, ATP7A, GP9,
IGFBP7, ANK2, GSTM1, MDM2, HLA-DPB1, EOMES, FGG, HARS2, SERPINA4, TXNIP, TNFSF14, DNAI1, STUB1, CACNA1A, REG3A, EPHA4, ATF3, C1QA, OPTN, TNFRSF10B, PRDM1, TGFB3, SERPINF1, LDHAL6A, STXBP2,
INPP5D, SDC4, SPEG, NR1I2, HSPA1B, HLA-DPA1, NECTIN1, B3GNT3, GBP2, TRADD, REG1A, PINK1, MCEE, LGALS9C, PPIB, LGALS9B, LRP1, IL2RB, BTLA, SELENOO, S1PR3, NECTIN4, RRM1, SHH, PON1,
ZNF77, TARS3, DEFA4, IL1RAP, AGO2, CD82, PNMA2, SMAD4, MARS1, LGALS1, TRPA1, NDUFA9, SERPINB2, EZH2, NAMPT, CH25H, CDKN1A, SCGB3A2, ADORA2A, FHDC1, HDAC1, IFNW1, CEP70, CLEC4D, ADAR,
CFI, NFKBIZ, GNPTAB, TSC2, MUC4, CYP3A5, C1QBP, EPAS1, CD99, ZC3HAV1, TBX1, ZBP1, TNFSF12, HCRT, SNAI1, MT1E, AHSG, LDHA, MECP2, CMKLR1, DR1, WNT5A, TXNDC12, LAMP2, CASP5,
BMPR2, KCNA3, NOS1, PADI2, ESR2, RPAIN, HDAC7, ATP8B1, FTH1, SIGMAR1, FABP4, RAB27A, IARS2, TYR, USB1, BPIFB1, NAALADL1, PNMA3, LYST, AMPH, LMNA, CLEC5A, NFE2, MAP2K3, ACKR4,
FCMR, MS4A2, SLCO1B1, ANK1, ENOX2, RARA, DMBT1, ABCA1, MSRB2, HPS4, CARMIL2, KRTAP1-3, RBM8A, DBT, ST8SIA2, NKG7, SUCO, DNAAF2, BIRC5, FFAR3, RASA1, CCDC6, ZNF740, EZR, CCL3L1,
R3HCC1L, LPO, SP3, ITGB6, TARS2, PLEK, GRN, KLF4, SPPL2C, MDFIC, ATG12, CD8B, CFLAR, MMP10, TPMT, ICOSLG, TIA1, RFXANK, PSMB9, MADCAM1, GAS6, P4HB, PTPRN, LRG1, ELMOD2,
KLK11, BIN1, MICB, ORAI1, HTT, SIGIRR, FOSB, IRF2, HCK, HLA-DRB5, PYDC1, KRT10, FCRL5, P2RY2, CNOT11, CREBBP, CYP2R1, HSP90B1, NAAA, GPX4, PPP3R1, PRKCD, ENTPD2, IL27RA, SDHB,
DOCK2, LYVE1, PSMA7, AARS2, CRYGC, AP3B1, CYP51A1, DMD, FBXO3, TNFRSF18, CCL15, AGFG1, PLA2G7, GDNF, HPR, GPKOW, S100A7, BGLAP, DNAI2, EEF2, CIRBP, MSN, CFL1, IL12RB2, APAF1,
FLT4, AASS, BDKRB2, STX1A, FGR, KLF2, H4C6, HERC5, SERPINA6, MAGT1, DROSHA, SLC2A4, CD3G, CDX2, IARS1, TYRO3, LY75, VEGFC, CORO1A, LNP1, NLRC5, FUS, GZMH, ACTA2, CD99L2,
IL13RA2, RARRES2, LY75-CD302, FGF23, SCN10A, TAB2, SLC29A1, CDH2, MMP13, TCF15, CA4, PRDX1, RPP30, STN1, KCNN3, NLRX1, SIRT3, NUCLEOLIN, TICAM2, MSTN, HAX1, C1QB, PDYN, IFI35, STAG1,
EFS, MMP14, CD226, BMP4, BRCA1, DNM1L, FYN, SAE1, SRSF2, H1-1, TK2, CEBPD, TFEB, TNFRSF11B, IL36RN, COLEC11, BCL3, DCN, NTSR1, IFIT5, HSPB1, SHPK, GABBR2, PARP9, FBN1,
BRD4, MTHFR, EIF4EBP1, CLEC4G, NEB, PLEK2, ITGA1, APOM, BMP2, GNRH1, TH, SOX2, SUMO1, DDIT3, SERPINA5, PVR, CPSF4, NF1, CCNO, XPR1, FOXF1, PTK2, PIGW, GSDME, IL17B,
CCDC39, PTGES, SLC35A2, SELENON, STK11, CLDN18, CYBC1, TAB1, ZC3H12A, HDAC3, GLRX, LPL, MMP28, ERBB4, NFKBIB, CTSA, KRT17, FCER2, SMAD9, SDHC, FGFR2, MATK, MRTFA, HTN3, COPB1,
CLEC12A, HSPA8, IRGM, FLNA, PNP, RFX5, EGLN1, CHD1L, CFHR1, TP63, HDAC6, MCU, CLDN3, DCD, CYP2C18, CCDC40, KAT2B, LY86, AGR3, RNASE7, FSTL1, GRB2, DHX9, GABARAPL2, CCR4,
CYSLTR1, AQP3, CA1, LEPR, CDK2, DENND2B, CLDN2, DLD, PRKDC, MCAM, SCN5A, ATP6AP1, MAP3K7, SEC22B, MRPL58, FEN1, COLEC10, PLB1, PNLIP, ICAM5, CFL2, TACR1, PROC, IL27, RBFOX3,
FABP1, PRKN, FKBP1A, PLSCR1, IRS1, LTB, VWA1, PTGDR, GGT1, GPR32, HOPX, MPLKIP, NPY, SLC22A8, NT5C1A, PTGER3, CXCL14, CLEC11A, NR1H4, DIABLO, FLCN, HSPB2, SELENOP, IKZF3, TJP2,
PLCG1, SLC25A6, PROS1, MKI67, APOBEC3G, RNF123, PGM1, TIPARP, SCNN1G, PIGA, ZNF79, LRP2, MFGE8, EFNB2, SCNN1A, CDK1, IGFBP2, PRKG1, SERPINE2, ENPP2, ARR3, IL15RA, IGF2, PRSS3, CEBPE,
PFN1, CD101, IL18RAP, RSPH9, CD244, TNFSF15, INSM2, INSM1, COMT, AK2, CD48, GZMM, BCKDHA, TOP1, H1-5, CD160, ERBB3, ALOX5AP, TMPRSS15, TPCN2, RDX, CD58, CLC, BRD3, EIF4E,
CCR10, TFAM, TRPM8, ATG14, FOSL2, TOX, HRAS, TERF1, TOR1A, GABARAPL1, MUC16, PTK2B, PMAIP1, NHP2, TECR, FCER1A, PSMB8, LIPN, TMBIM4, GPRC5D, GALP, CD93, TCF20, ZEB1, MAPRE3,
TMEM41B, TSC22D3, CASP6, RPTOR, TIMD4, PLA2R1, CRBN, HCAR2, SETDB2, HCFC2, GSDMB, FTL, IPO8, ZUP1, LALBA, XAF1, RSPH4A, MAPKAPK2, COL17A1, AOC1, TFF2, STAG2, APOC1, ADAM8, FOLH1,
NGFR, SELENBP1, PABPN1, EXOC1, S100A1, LIM2, BCL2A1, PGK1, BACE1, NT5C, GATA1, SLC3A1, F5, H4C7, TRAF1, CD151, UGT1A9, HNF4A, SARM1, PTGIR, PHGDH, TMPRSS13, AOX1, CA2, GPLD1,
GBP4, EEF1A2, FBXO32, NEK7, VCL, HEBP2, IL17D, VCP, DSG2, EGLN2, C1QC, MRGPRD, ITLN1, TCF7, NCOR2, ADGRL3, TYMS, DNM2, CTSK, PRSS1, MLNR, MGP, TRIM22, OLFM4, TCHP,
NPPC, LARS1, TBCB, PSEN1, CLEC9A, CYP19A1, NR0B2, SLC26A3, AGRN, HLA-DMA, MAP1A, CXADR, HPN, FLG2, EIF2AK4, TFF3, ELP1, KPNA2, TM2D2, S1PR5, BMX, GPI, TXN2, CPM, GGTLC3,
KIR3DL1, LMNB1, PRG2, ID3, LINS1, ABCB11, HTR2A, SLC6A3, BOK, ST6GAL1, GALK1, PPL, LTBR, LGALSL, KMT2A, SPINK5, ACTG1, UGDH, KIR2DL1, TOP2A, GCLC, UGT2B7, NTS, BATF, NUBP2,
PDCD6IP, TRIM5, ANO1, EPHA2, ANKLE1, TJAP1, PRCP, UNG, IL17RB, RHD, SLC39A8, MUC6, PRKCB, FOLR2, SRA1, ARF6, FOXN1, DUSP12, RAPGEF3, PREP, HTR1A, SP1, INHA, CYP2A6, DFFA,
SDC2, ASGR1, CLCN2, APOA2, DNAL1, RAD51B, HMGA2, FABP3, BLK, SCGB3A1, CCNL2, DNAJB1, PLIN2, PLA2G1B, RGMA, ADA2, CCL4L2, SOX3, CCR8, ANGPTL4, FLG, CFD, CCL16, U2AF1, NANP,
MCIDAS, TRIM24, SPDEF, EIF2S1, BRCA2, PFN4, DDX60, DNAH9, JAG1, SGK1, RUNX2, PDE4B, DRD2, WNT3A, TRH, CLEC10A, MGMT, C9orf72, ABCB4, AVPR2, CDA, PROM1, DDX3X, GH1, HRC,
MAP3K12, ZBTB16, DNAAF1, SP110, DEFA1, SKP1, RAB10, CS, ITGA5, PPP1R14A, HSPA1A, ORMDL3, G6PC3, ALCAM, LBR, BATF2, LCP2, DDX41, ARNT, PRKD1, DNAJC28, PDGFA, MTR, RRM2, NUP98,
JAM3, BGN, RYR1, CCNA2, PTHLH, PLP1, CUTA, VSIG4, ANKRD54, MYLK, CCNB1, CFHR3, RNGTT, CTPS1, NHEJ1, CES1, CAPN1, MZB1, GFM1, RASGRP1, MAFB, NPTXR, TDO2, IL22RA2, CFHR5,
AP2M1, FYB1, SLC34A2, ABCC8, GCAT, TBX4, LPAR1, PFN3, KREMEN1, KLK1, DPP6, C8A, ASAH1, LOXL2, KAT2A, CUBN, DPP10, ITGAV, ABCG1, APLP1, ITGAD, PTPN1, SIGLEC5, UGT1A3, BNIP3,
NFKBIE, TLN1, ERF, PLAA, OXCT1, ADORA2B, SIM1, PPIF, LGALS8, MYB, NFATC1, RORA, GH2, VIPR1, DNMT3B, PIP, KLF6, ETV6, CRLF2, NOTCH2NLA, STK4, SHC1, EIF4A1, MAG, UGT2A2,
CAVIN2, ATIC, MFN2, NLRP7, SIGLEC8, RYR2, FTSJ3, CYP24A1, CNTF, ITPR3, ROCK1, EWSR1, WIPF1, DKK1, KIR2DL3, YAP1, CALCOCO2, ACO2, MSLN, DDC, HPGDS, LILRB1, ST14, CDK6, STMN1,
AKT2, S100A10, ALDH18A1, RAPGEF4, POU5F1, RAB7A, CARD16, MVK, SOX9, TAB3, APOC3, ESCO1, LUM, PPARD, IL11RA, WNT2, CHAT, SREBF1, GIMAP5, GLI1, CYTH1, PSAP, CA9, CCL14, GREM2,
ITPR1, MDK, SIGLEC10, ATAD1, TCL1A, IGLL5, SIRT2, SIGLEC9, NTRK2, PI4KB, CNR1, TGFBI, NOP10, SMPD2, TUB, LEF1, SAMD9, LCP1, CENPB, CNTN5, SPDL1, CAMLG, XPO5, HRG, C2,
VASP, F12, SLC39A14, LILRB2, FOXM1, NASP, HHIP, TIMP3, IGLON5, SLCO1B3, CTC1, FAM89A, ACP5, UBA1, TNFSF9, BACH2, RFXAP, POLR2B, NOTCH2, PLOD1, PI16, S1PR4, G3BP1, BLVRA, CYP1B1,
UBC, FGF1, FOXA2, YME1L1, CDK9, PIM3, HTATIP2, KRT4, SRR, RAB35, SCN11A, CD37, PRKCZ, MYH11, FGD1, RCAN1, HNRNPA1, PRDX6, GINS2, TTC7A, PICALM, FGFR3, TNFSF13, CD5L, DYNLRB1,
EREG, MAP3K5, ABCC1, ADSS2, KRT14, DDIT4, SCT, SREBF2, POLR2A, HCFC1, TUBB, P2RY1, IL36G, TRPC6, GPC3, HRH1, LRP4, RPGR, PHOX2B, SERPINB9, EMP2, UGT2B15, EXOSC9, SMARCA4, SLC1A5,
PDF, LGALS3BP, SPARC, ANO6, DNASE1L2, S1PR2, YBEY, FERMT3, C9, B3GALNT1, DSG3, FGF21, ARSL, PCSK1, DEFA5, ITPKC, NLRP4, ATF4, FOLR1, RAB4A, KIR2DL4, EPOR, DST, F13A1, TJP3,
NPR1, EIF4A2, AFDN, RAB6A, TRPT1, P2RX3, AQP2, HRK, BRD2, MARCKS, RNASE1, TXLNA, NLRC3, ICMT, MMP25, GPR18, MATN1, ESAM, HMOX2, CHD3, RRAD, CETP, KLRF1, WASHC2C, SP100,
DUT, YWHAZ, HFE, DCK, LYPD4, SEMA7A, DRC2, TMEM131, MMP11, CA6, PAF1, UGT2B10, TFDP3, MUC21, P2RY6, UCP2, TMED7-TICAM2, TNFSF8, TMSB4X, TKT, TRAF2, RPLP0, CSH2, DEFB104B, LIG4,
NECTIN2, DGKE, CD300C, DNASE1L3, DNAH7, PSAPL1, NOTCH3, MARS2, MYCBP2, DSP, NPHS1, IGFBP1, ESCO2, TWIST1, MAPK9, VPS39, EGLN3, CPB1, IL17RE, SRSF1, PRB2, IL21, CRK, SIRT6, MAP1S,
IFI30, MUC7, MAP3K13, BLMH, NDUFAF3, DNAAF3, CEACAM6, ELAVL1, SPINT2, HEPH, SLC11A2, RAB8A, NEDD4L, PRB1, HPSE, FBXL2, EDA, ADGRG6, NPIPA1, SENP8, UGT1A5, CYB5R3, DBR1, RANBP2, IDS,
RAB1B, STX17, TRIM8, RPS6KB2, EPHB2, DEFB104A, CBL, HYDIN, ELF3, FOSL1, UGT2A3, PGLYRP2, SLCO1A2, SLC23A2, PDCD4, SLC37A4, CRYZ, LRRK2, UGT2B11, SHMT2, SLC44A4, ADAM33, COL15A1, IQGAP1, UGT2B4,
RUNX1T1, GHRH, PRDX2, NQO2, MAP1LC3A, TXNRD1, ANTXR2, CHMP2A, SLC40A1, RBX1, VEZF1, ABCC2, ERVMER34-1, LTC4S, FAM120C, C4BPA, LPA, TPH1, GFI1, JAGN1, UGT2B28, LGALS4, CPT1A, GSTP1, SLC6A4,
HAAO, ADRB1, TRIM32, RUBCN, DKKL1, SKP2, NEFH, RPS6KA1, TNIP1, ATG13, HNRNPA2B1, DAG1, HNRNPC, TPK1, CMPK2, SORD, MAPK7, H2AX, IGF2R, MAP1B, NOA1, CPA3, GREM1, ANK3, ARPC1B,
PIWIL4, FKBP5, PIK3R2, LAMA2, HLA-DMB, SCARF1, CPT2, GRAP, CKAP2, KPNA1, PRDX5, EIF5B, ILK, PGLYRP4, CALCRL, ETS1, IL34, DHX36, UBE2K, VAMP8, PARK7, DUSP3, MUC13, SIGLEC14, RGPD5,
RHEB, GPR183, RPL13A, PCSK1N, NR1D1, PTPN6, PLK1, NBPF15, SNAI2, SNAP29, SRY, DDT, NHLRC1, SLC2A3, SGPL1, BCL2L2, EFNA5, RPL4, BMP7, PER2, MLST8, FAP, SCN1A, ENTPD8, UGT2B17,
HDAC8, BAG6, NLRP2, DARS1, TMSB10, AGR2, ADGRE2, TACSTD2, PABPC1, CDKL5, SP7, NF2, RUNX3, CSK, NPR3, YY1, STC1, SAMD9L, TPSAB1, SLC47A1, NOG, CD14, E2F1, HVCN1, ACAN,
TOMM20, UGCG, RCHY1, GK2, LAT, MAEA, TMPRSS11E, TRIM63, NOTCH4, ACVR1, ADORA3, KMT2D, CASP10, LPCAT1, LRP5, CDKN3, PIK3R5, PXN, LPP, KIF5B, CNR2, PTGIS, IKZF2, DDX21, S100A6,
GBP3, SUCLG2, YARS1, HTN1, RPL7, HDAC4, SLC30A10, ZNF185, H1-2, DDX56, CA3, SH2B3, RICTOR, HCLS1, PARP14, WASL, DLL3, POLG, PAX8, PIWIL1, TNFRSF11A, SEC11C, ATL1, KDM6B, RAB1A,
MEN1, ATXN7, AMH, HSPG2, TECRL, GK, AWAT2, EDN3, APLNR, DDX1, XPNPEP2, MYOG, PYY, CDCA7L, CACNA1E, VPS4A, ODC1, GFM2, ABL2, AURKA, CAV2, CTNND1, FDPS, MCM4, P4HA2,
GCLM, PIK3R3, ANG, PDLIM7, GBE1, CASR, HOXD13, ADH1A, MAN2C1, TRAF5, SAMM50, DTX3L, CCDC85B, HBA2, WARS1, LILRB4, TKTL1, SLC12A2, SERPINB10, APEX1, TXNRD2, ITGB4, CRTAC1, TXK, TNFRSF6B,
PLA2G5, KLK2, CASP2, RB1CC1, ITGA6, DGCR8, RBP4, GATA4, PTPN22, CTAG1B, CD84, DLL4, FGL2, CUL1, RNF135, CNN2, SLC1A2, H1-0, F2RL1, MYOD1, SURF1, RSPH1, BIRC2, LGMN, ENTPD3,
CHD4, CHRNA3, LRPAP1, MAP3K1, GNAS, SDF4, POLA1, IL36A, DNALI1, P4HA1, P4HTM, AASDHPPT, LARP1, GATA6, TRIM31, ASPN, BHLHA15, NEDD8, AGBL2, IDUA, PAQR7, EPSTI1, LCAT, RPS6, GBP6,
RAMP1, JUND, ECE1, BATF3, GRK2, NFKBID, UBE2N, SLC10A1, THBS2, LIFR, MYH9, CCN1, RALGAPA1, CEACAM3, TKFC, EPYC, VKORC1, CD180, PTGER1, CELA3B, FBXL19, GHR, TSHR, FLOT1, DPYSL5,
SECTM1, CHEK1, SPX, KCNK3, NME8, GBP7, WNT1, TNXB, IFITM10, MUC20, CELA1, LIPI, IFIT1B
